TAU syndrome
Homo sapiens, Enrichr library Rare Diseases GeneRIF Gene Lists

Set type: genes associated with a disease
Resource: https://www.ncbi.nlm.nih.gov/gene/about-generif

Genes (92):
ABCB1, AKT1, AMMECR1, APOE, APOH, APP, BAX, BCL2, C9orf72, CACNA1D, CAPN1, CAPN2, CCL28, CD247, CDK5R1, CHMP2B, CLOCK, COMT, CPT1A, CPT1B, CPT1C, CPT2, CRHR1, DEL22Q11.2, DSP,
DYRK1A, ETS1, F2RL1, FBLN1, FUS, GLI1, GRN, HCRT, IGF1, IGLON5, INPP5E, KCNE1, KCNQ1, LEP, LOXL1, MAPK1, MAPT, MECP2, MEFV, MLH1, MRE11, MSH2, MTOR, NEFL, NEK3,
NFKB1, NR4A1, NR4A3, NUP62, PCBP2, PCBP3, PICALM, PIK3CA, PIP5K1C, PLA2G6, PPP2CA, PRKACA, PRNP, PRODH, PSEN1, PSEN2, PTCH1, PTPA, QARS, RCAN1, SCN5A, SET, SHOX, SMO, SNAP29,
SNCA, SOD1, SRSF4, SRSF6, ST14, STK11, TARDBP, TF, TP53, TXNIP, UBE3B, VDR, VEGFA, WASF1, WFS1, YWHAG, YWHAQ
